MP_ABSENT_LYMPHATIC_VESSELS
Mus musculus, MSigDB 2026.2.Mm, Mammalian Phenotype Ontology

absence of the network of vessels which carries lymph around the body

Exact source: MP:0010194

Members (5):
Gjb2, Adamts3, Vegfc, Flt4, Ccbe1
